OTP (orthopedia homeobox)
Homo sapiens, ChEA3 tissue library, circulatory

Content: genes co-expressed with the factor in samples of this tissue

Co-expressed genes (300):
IGFL1, WFDC2, CITED4, KPNA7, CDRT15P10, OR2B6, CRYBG2, KLF14, H2AB3, C11orf86, KISS1R, BP-2171C21.4, IRX2-DT, LBX1, PRTN3, C19orf33, AC007325.4, SFN, RTN4R, PROC, CNFN, VSTM1, GJB3, TNNT1, F12,
MATN4, MISP, HES6, AC007326.12, RPL23AP94, PDZK1IP1, TGM4, CAMSAP3, EEF1A2, GALNT14, KCTD14, C1QL4, TMEM52, INSM2, GAD1, COL26A1, SERPINA6, PRSS22, CATSPERZ, KREMEN2, RPL39P31, OVOL2, DMRTB1, RP11-149F8.4, MAPK8IP2,
BRSK2, GRB7, LCN2, DNAAF3, CLPSL2, HAPLN2, KIRREL2, KRT18, ITPKA, KRT8, AC009963.4, RP11-374M1.7, H2AB2, PDZD4, HKDC1, OTX1, RAP1GAP, CCNO, PLEKHG4B, PRSS29P, KRT16, DLL3, RPL39P25, EBI3, DUSP9,
KRT18P45, ASPNAT, TMEM151A, RP11-178H8.3, MT1E, PALM3, LRRC26, C1QL1, AC004556.1, LSR, S100A2, MAD2L2, RP11-485B17.10, FAM43B, HOXC13, RHEBL1, TIMM17B, GLTPD2, HSD17B10, LRRN4, CIB2, TMEM40, RP11-149F8.3, CD70, MT2A,
HSD11B2, FBXO2, TUBB8, NBEAP3, PQBP1, DMKN, FAM25A, ZNF593, SYNGR4, RIBC1, SYP, CAMK2N2, NEUROG2, MNX1, BAIAP2L1, EVPL, ARHGEF16, SYNGR3, FAM241B, LAGE3, PRDM12, PAFAH1B3, ACD, AVP, METTL27,
HOXD11, TERT, HMSD, MST1R, VN1R46P, CFAP90, PKMYT1, RASGEF1C, CSPG5, EMC9, CITED1, KRTDAP, CDT1, NSUN5, PADI2, PRKCZ, STRA13, LRRC46, UNC5A, SPINT2, ADRM1, NRG2, HRAS, MANEAL, GEMIN8P4,
RP11-463C8.4, RP11-895M11.2, CHRM4, LY6K, SAC3D1, KRT32, VPREB3, NCOR1P1, FA2H, ADISSP, AP1M2, ENTPD2, TRIM7, TINAG, MT1XP1, CAMKV, TMEM160, FAHD2B, LARGE2, PHF21B, PPFIA3, SLCO4A1, NMU, UBE2C, TRAIP,
UBE2S, HSPBP1, NOTUM, GALR2, CYBA, RPL8, SMIM45, RARRES2P6, TK1, EXOSC5, NUDT1, KCNN4, F8A1, MT1JP, RIMS3, STK32C, MBLAC1, RAB19, DHDH, ASIP, ROPN1L, MTG2, SMKR1, LY6D, CTNNBL1,
GFY, S100A6, RHOV, TRIML1, HUS1B, AC073135.2, ELF3, MAP7, CFAP144, APOBEC3B, CENPM, CCDC22, RP13-726E6.2, DBNDD2, BCL2L12, PRR5-ARHGAP8, RPS6KA1, AC009133.22, ADGRB1, RHOF, HBZP1, KCNQ2, GPX4, PKP3, EGR4,
RASSF7, PRR36, MAPK8IP1, PADI1, CDK5R2, CTAGE8, LRTM2, SPATA33, RBFA, FAM81A, TOMM40, UGT2B7, PLP2, KLRC3, CTB-102L5.4, ACTR5, FAHD2CP, LKAAEAR1, TMEM191A, SMIM24, CYC1, EIF6, ECI1, ABCC6P2, ABCA12,
AC016700.4, TMEM191B, AURKAIP1, LRRC61, WRAP53, UTS2R, MYBL2, PARD6A, PEMT, PDRG1, SLC25A10, DNTTIP1, CORT, CTD-2587H24.4, FAM174C, KCNK7, SPATA2L, ADORA1, NRL, CFAP73, ANXA8, NCAPH2, C19orf48P, SUV39H1, SPDEF,
ENO1, KIAA0319, BOP1, KHDC1L, KIF2C, MCIDAS, BEGAIN, RELB, NOSIP, GPR3, DRC10, LLGL2, SLC29A2, PRAC2, AUNIP, CRYAA, FBXL16, ERI3, CNTROB, GPRIN1, GSS, ARHGEF5, AHCY, RP11-392E22.9, ISYNA1
